# CNS subperineurial glial cell

Organism: Drosophila melanogaster
Source: Alliance of Genome Resources curated wild-type expression

Subperineurial glia lies beneath the outer surface of the ventral nerve cord. Its nuclei and cell bodies are round and flat. Cytoplasmic extensions sometimes extend a short distance into the underlying cortex and fill the space between the outermost neuronal cell bodies.

Genes expressed here (1):
- Mdr65 (Multi drug resistance 65): (adult stage, in situ reporter) PMID:28133822

Further genes annotated to more specific terms (47):
- apt (apontic)
- bero (belly roll)
- cas (castor)
- CG3036 (uncharacterized protein)
- CG3168 (uncharacterized protein)
- CG5080 (uncharacterized protein)
- CG8036 (uncharacterized protein)
- ct (cut)
- Dll (Distal-less)
- Eaat1 (Excitatory amino acid transporter 1)
- fabp (fatty acid binding protein)
- ftz (fushi tarazu)
- fz3 (frizzled 3)
- Gabat (gamma-aminobutyric acid transaminase)
- gce (germ cell-expressed bHLH-PAS)
- gcm (glial cells missing)
- Gli (Gliotactin)
- H15 (H15)
- hkb (huckebein)
- how (held out wings)
- hry (hairy)
- Indy (I'm not dead yet)
- Inx2 (Innexin 2)
- lig (lingerer)
- loco (locomotion defects)
- MFS14 (Major Facilitator Superfamily Transporter 14)
- MFS3 (Major Facilitator Superfamily Transporter 3)
- mirr (mirror)
- moody (moody)
- Nagk (N-acetylglucosamine kinase)
- Ncc69 (sodium chloride cotransporter 69)
- NimC4 (Nimrod C4)
- Nrx-IV (Neurexin IV)
- Ntan1 (N-terminal amidohydrolase 1)
- Oatp58Dc (Organic anion transporting polypeptide 58Dc)
- Oda (Ornithine decarboxylase antizyme)
- pain (painless)
- pnt (pointed)
- repo (reversed polarity)
- salm (spalt major)
- spin (spinster)
- svp (seven up)
- Tsp42Ed (Tetraspanin 42Ed)
- wg (wingless)
- wrapper (wrapper)
- zfh1 (Zn finger homeodomain 1)
- zyd (zydeco)

Identifier: FBbt:00007605
Synonyms: SPG
Parent terms: is a CNS surface glial cell; is a subperineurial glial cell
Child terms with annotated genes: embryonic/larval CNS subperineurial glial cell (39); adult brain subperineurial glial cell (15)
